Organism: Candida dubliniensis CD36
Source: Gene Ontology annotations
Aspect: biological process
Evidence codes: IEA electronic annotation

Genes annotated directly (1):
- DNA2 (bifunctional ATP-dependent DNA helicase/ssDNA endodeoxyribonuclease): acts upstream of or within, IEA

GO term: response to intra-S DNA damage checkpoint signaling
A process that occurs in response to signals generated as a result of intra-S DNA damage checkpoint signaling.
Identifier: GO:0072429
Synonyms: intra-S DNA damage checkpoint effector process; response to signal involved in intra-S DNA damage checkpoint
Parent terms: is a response to DNA damage checkpoint signaling
